ATF6 (activating transcription factor 6)
Homo sapiens, ChEA3 tissue library, circulatory

Content: genes co-expressed with the factor in samples of this tissue

Co-expressed genes (300):
MYCT1, HHIP, SERPINB9, CTNNB1, CLEC1A, FRMD4B, LRRC8C, TAL1, CCNJ, ZDHHC13, ARPP19, GLCE, CDYL2, ZBTB18, ZNF22, ST6GALNAC3, MECOM, GIPC2, MAT2B, EOGT, PRKX, CPPED1, AGPAT5, FAM124B, PECAM1,
F11R, ABL2, TBCCD1, LPCAT2, PRKCH, KLHL4, ERC2, IPO11, MARCKS, DOCK4, SHE, RAB3D, CARD8, PUS7, EHD4, SHROOM4, SNTB2, PRKAR2A, SPTLC2, IGF2BP1, KPNA6, ZBTB33, CRIM1, LIX1L, BMX,
LBR, SNAP23, ADGRL4, NLK, FAR2, CAV1, MYO5C, BCL10, PPP1R16B, NOL4L, LIMS1, ZNF521, FNBP1L, CD109, TTLL5, FMNL3, PYURF, CASP10, GALNT1, RPS6KA3, SNRK, KIAA1671, TRIM5, ZDHHC2, UBE2G1,
PGM2L1, DDX52, GABPB1, GOLPH3L, MAPRE2, HMG20A, CYRIA, TEK, PLD1, PTPRB, MYO5A, PRKACB, STYK1, PALMD, CSNK2A2, TP53INP1, ARHGEF28, NCOA4, CASP6, ITPRID2, OSTF1, SPRING1, THBS1, ERG, HOXA5,
RIN2, RCC2, TP53, TGIF2, SWAP70, NHSL2, ICA1, L3MBTL3, TBC1D30, SH2B3, METTL9, HTR1B, EXOC6, HAUS2, CD93, TEX15, LUZP1, MGAT4A, ATXN7L3B, FZD4, NRAS, ADAM17, ITPKB, LRRC70, FGD5,
CTNND1, SINHCAF, KSR2, YPEL2, CALCRL, HHEX, FAM174B, PTPRE, CDC42BPA, CSNK1G1, PRXL2A, SLC35F2, THSD7A, USP31, CDK17, GATC, MYO6, RTL10, DOCK9, KDM3B, EFNB2, PTK2, RBMS2, YY1, IGF2BP3,
MTA2, STK24, LYPLA1, ZNF702P, ARHGAP18, SNCA, NLGN1, PARVB, TACC1, RGS3, SLAIN1, TIE1, RP11-382A20.3, GRAMD1C, PHF6, ZNF792, PTDSS1, PUM1, GDI2, MYEF2, ARRB1, MERTK, BMP6, RRP1B, UVRAG,
BTBD7, MMRN1, USP6NL, BEND7, MEX3C, DPY19L1, RAB33B, S1PR1, TIPE1, RNF144B, ARHGAP31, MID2, SHROOM2, CDC50A, CNTNAP3, CDCA7L, GIMAP2, RHOBTB1, TNFSF15, PREX2, ZNF280C, RAPGEF4, MTUS1, ITPR2, BPNT1,
CLCN4, SOX4, EDN1, DCUN1D3, PLXNA2, CCDC50, USP25, RPL7L1, PPP2R2A, PGM2, G3BP2, LNX2, SKAP2, LRRC8A, RASSF2, RAPGEF5, NOX4, CADPS2, SMARCA5, INPP5D, TGFBRAP1, WWC3, ART4, ETV6, NHSL1,
SLC16A1, CALM1, TCF12, MEX3D, MAST4, GFOD1, GTF3C4, BACE2, FLNB, TNFSF18, LY75, STARD3NL, PRICKLE1, DUSP18, ACVRL1, ATG4A, ZC3HAV1L, SOX7, CDH5, ZBTB14, F2R, PPP1R3B, CERK, RBM15B, MMRN2,
RP2, SASH1, EPHA4, MYO1D, DCP1A, PKIA, PPP1CC, PTPN14, TXNDC5, PTCHD4, SCN8A, GIMAP6, PLEKHG1, TSPAN6, CAVIN2, TFPI, ARFGEF3, MTMR12, CCDC88C, TMOD3, PHEX, TM4SF1, KDR, SH3BGRL2, RHOB,
DDX6, GMEB1, CCDC117, CDC5L, PDCL3P5, ANKRD40, CTBP2, CNTNAP3B, CHST15, FAM107B, INTS3, VMA21, STX3, ZNF286A, BCL6B, SPAST, MANSC1, KPNB1, NUP43, ARHGAP29, C18orf54, RPL12P38, GNG11, CPNE2, CASP7
